Organism: Homo sapiens
Source: Harmonizome dataset Allen Brain Atlas Prenatal Human Brain Tissue Gene Expression Profiles
Set type: tissue
Association: gene-tissue associations by differential expression of gene across tissues
Measurement: gene expression by microarray

High expression (1638):
TRAPPC6B, RIN3, WNK3, CFDP1, MORF4, TMED2, FRRS1L, LIG4, ATXN10, PPCS, MGAT2, KLHL23, GGH, TSNAX, TUSC3, NECAP1, ETFA, TSC22D3, CTNNB1, DSTNP3, PIK3CA, CDK8, MORF4L1, PGRMC1, CMAS,
LOC392352, FKBP3, TAF11, CRK, ISOC1, LOC344382, FNIP2, PSPC1, FH, NDUFS4, CNOT7, SPIN1, SUMO1P1, ANKRD46, ZDHHC9, MRFAP1, FAM3C, ZNF514, KARS1, OSBPL9, TRIM37, RGS2, TSC22D2, CPOX, SEC23A,
MTHFD2, GET1, SCOC, GARS1, UGCG, RIOK3, GGNBP2, RNASEH1, CXADRP3, EEF1A1P12, MSANTD3, EIF3J-DT, CPEB2, CCDC90B, TMEM65, ABI1, EMC3, COIL, CCDC148, RHOT1, PGAP4, LOC728024, KIF3A, AKIRIN1, THOC7,
NGRN, MAGEF1, ACSL3, RAB1A, NUDT3, GADD45GIP1, ZNF28, CCNG1, RRAGC, SEC62, CXADR, SRP54, IRS2, GIT2, IFT52, DNAJA2, BOD1, KBTBD6, RUVBL1, USP14, C5orf52, RAB11A, UBE2B, UBE3A, WDR41,
ENPP4, RCHY1, NR2F1-AS1, CSRNP3, NFU1, SUMO1, ATRX, RBM26, BOD1L2, LACTB, BCL2L10, IGF2R, NUBPL, SDHC, ZNF23, ARF6, FER, PKIB, CHRFAM7A, MTX2, RUNDC3B, BMS1P20, HMGCS1, MRPL1, TCEAL7,
MCTP2, HSD17B12, C1orf74, KMT5B, YBX1, ISCA1, PAK5, TM2D2, DMXL2, GBA2, SKP1, PSMD6, COX4I1, NANS, STRN3, TFDP1, LOC643997, ANAPC7, VTI1B, NT5C3B, TNIP2, MARS1, SLC35B3, HMGCLL1, DNER,
TENT4B, TMEM158, ZNF808, TTC9, FGF14, GEMIN2, SMARCD2, SRP9, UBE2V2, CNTNAP4, WDR11, NDUFAF6, TPM3P9, RBMS1, PSMC2, SUCLA2, ARMC10, PABPC4, LOC100288929, LTAP1, SH3BP4, YIPF6, CALM1, ACAT1, NSDHL,
UBE2Q2, SESN1, VCPKMT, PSMC5, FOXO3, UTP18, ZNG1F, PAK4, DSTN, METTL14, ZNG1E, SURF2, SARAF, NT5DC2, FAM177A1, PCMT1, LOC646127, ZNF197, TMEFF1, PPP1CB, RGS13, TADA1, C1orf216, BAG5, RAD1,
MRPL3, ZNF534, PBDC1, MRFAP1L1, VBP1, ZNF221, COPS5, CNOT9, ANO5, XPNPEP1, HOOK3, KRT72, KRT8P41, CSF2RB, TMPRSS3, CRBN, NPTN, L3MBTL3, ITGB1BP1, RSRC1, PPP2CB, LOC100130746, WDR82, MOCS2, CLK2,
KCTD20, GOSR1, HIKESHI, TCAF1, PCDH10, GNB2, PSMC3, GABRA2, ZNF470, ATP5F1A, AMZ2, MOAP1, RAP1A, FAM13B, TAX1BP1, PAIP1, HENMT1, LY75, DHRS7, UBE2E1, KHDRBS2, MAP4K3, OGFR, PAK1, CMPK1,
FBXW2, PYROXD1, ZDHHC13, C1D, NOX5, VPS26A, FEZ2, CERS6, MTMR3, KBTBD7, KRT8P45, ELAVL2, AFG3L2, ARMCX3, PITHD1, NXPH1, ATG10, LAMTOR3, ZNF639, LOC729222, FEZ1, RNF175, SCP2, UBR3, MIOS,
C17orf100, LOC100294033, CHIC2, KLF7, LDHA, SRD5A2, PDHX, MAP3K1, ZNG1A, CERS5, ACYP2, FBH1, TRIM33, PPOX, KRT18, NEK8, SCMH1, TIMM22, DBNDD1, NPEPPS, MFSD11, LOC100132831, RNF14, LYPLAL1, NUDT15,
PTP4A2, SPAG7, ATP6V1H, RUNDC3A, LRRC74BNL, TMEM192, COCH, POC5, TNFRSF10D, RGS7, CCT5, COX7A2L, AKTIP, PHKB, HABP4, PDCD6, MINDY3, TPD52, TPMT, RALB, GMPR2, UPRT, TSR3, FLJ42393, TSPAN13,
TMPRSS15, VWA5A, DCAF6, SPIN2A, ASB1, MSANTD4, KRT8, CIBAR1P2, PAPSS1, DYNLT3, TPM3, LOC728100, CCDC43, BICD2, CHI3L2, KCNJ12, RGS17, SEC24B, PHF11, RPF2, PIGM, TSC22D1, ZNF622, TTPAL, UBQLN4,
ZNHIT3, PLEKHB2, PITRM1, HOXC6, RRAGD, SLC35G2, ANAPC4, KIF21A, FNDC4, FGF9, SUMO4, PLCB1, TIMM17A, EPB41L4A-AS2, WDR45B, GFPT1, MRPL18, YES1, C1DP3, NARS2, ARV1, RTN1, DCTN4, ARHGEF28, DCLRE1B,
CYB5D2, RUFY3, MAPK9, ZBTB41, SENP8, B3GALNT1, STEEP1, KRT18P65, ADSS2, RTN4, STMN2, PARVG, SALL4, DIABLO, PCDHB17P, EGLN2, STRBP, PRKAB2, CCNY, HERC1, ACYP1, PRKRA, LINC00852, LOC728327, CAB39,
DUT, SNX14, DLEU7, CROT, SMYD2, CD247, RAMAC, RDH11, RABEP1, PPY2P, CRISP2, FSD1L, ARFGEF1, VDAC1P1, SLC35E3, NOS2, PTGES3, SMPDL3B, RRAGB, CHL1, TUBA3E, MAGEA8, ME2, ANK2, PPHLN1,
RAB5A, THNSL1, CRY1, ULK4P3, B3GNT3, CTSO, ZNF346, HSPA1L, ANXA3, KPNB1, STBD1, MTO1, OLA1, SULT1A1, RAB27A, CHPT1, ZNF83, ACOT12, LONRF2, RALGPS2, NIPSNAP3B, IFTAP, LOC100129781, PSMC6, ACTR10,
FAM171A1, ZNF510, PLEKHA8, SCAND3, METTL18, INPP5A, EEF1A1P32, MOCS3, MAP3K7, BPGM, POLR2B, NIPSNAP3A, MSL1, RSL24D1P11, NCKAP1, KRTAP3-3, PWWP2B, MDGA1, NAP1L2, MTOR, RAC1, TAOK3, PICALM, TATDN1, CTNNA2,
RAB6C, SSX3, DEMA1, RPRD1A, MTERF2, CCNC, ZNF225, SDR16C5, UBA3, RRAGA, TMEM167A, PPY, MADD, EFCC1, USO1, LDLRAD3, PLPBP, RNF20, HYCC2, NDUFA12, VKORC1L1, ACTG1P4, PPM1B, HSPA8, DGKH,
PRKAR1A, RPS6KA6, SNN, KLHL42, GLRX2, FIG4, MAPK6, MUC20, AVL9, ZC3H15, RNF145, TCFL5, NRXN2, LOC100132240, CDR2L, SMIM14, PDZD11, SGPP1, OPRK1, LIMK2, TOP3B, LOC100288233, TMF1, LIN52, ATXN7L3,
FZD10-AS1, XIAP, PRDX5, CYLD, ASAH1, CDC37L1, RMND5B, SIRPB2, TIMM23, SDHCP2, PSMC1P9, SNX9, GJA9, LRRIQ3, GNG2, PRUNE1, PON1, ACTRT3, GRPEL2, BCAS2, PSMD10, NGLY1, COPB1, CD58, LOC100131360,
ZSCAN4, TTC5, MARCHF7, EYA4, SMARCAL1, KITLG, NDFIP1, AMACR, RTN3, SELENOT, CRYGC, LOC402644, EXOSC7, PDCD2L, TRIM44, GRB14, SCN11A, BIRC2, ACTR6, IL2RG, CSNK1G2, HPRT1, COPS8, MSMO1, ZMIZ1,
PSME3, GGPS1, CAPN7, GNA14, HNRNPA2B1, HSDL1, C3orf62, KCTD18, GTF2A1, RIMBP2, P2RY2, YARS2, ACSM1, GOT2, PGM2L1, POP4, KLHDC4, MAP2K1, NME1, FAM178B, ANKRD20A5P, PDLIM4, TLK1, NEBL, SERINC3,
NDUFAF5, NEXMIF, PRSS36, KCNK10, DYNC2LI1, SSU72P1, CDC42, AARSD1, SV2B, GSKIP, STARD3, C18orf32, NDUFB5, PSAP, REV3L, EPS15, SLC30A9, CCNI, DNAJB9, RAB14, CLASP2, CD83, ADCY6, TRMT61B, WDFY1,
LOC644563, SPG21, DMD, CAMKMT, FNBP1L, IGIP, TOMM70, MMP1, SNAP91, TP53I3, LCOR, ATP5F1C, RSL24D1, ANKRD17, EXOC3, ETF1, TNRC6B, NLGN4X, WIF1, TMEM132D, PLA2R1, NAGS, C10orf88, ADAM21, MTCH1,
PALM2AKAP2, SF3B2, ZNF578, NAA10, SETP10, NSFL1C, ACTG1, CACNA2D3, KRCC1, NDUFV2, CASC15, ZNF181, DDX5, C2orf76, GNAQ, ZNF137P, ENOPH1, HSP90AB1, BASP1-AS1, YY1, SUSD5, EIF4BP3, ATP5F1B, LOC391334, REG3G,
TRAF4, NANOGP1, LVRN, PRMT5, UPF2, TDRD3, TULP2, TRPM8, SLC25A4, TBC1D9, KCNK7, PROX1, ZBTB11, LINC00608, PRR16, MISO1, BRINP3, TCP1, FGF19, TNFRSF8, SESTD1, CYRIB, TCP1P3, NRXN1, LDHC,
MTRF1, DNAJC7, CAPN2, SQLE, TSPAN2, ARMC10P1, PPM1N, KRT18P55, BMPR2, REG1A, NUDC, ATP2A2, TRIP12, VDAC3, FBXL2, XXYLT1, PCDHB10, DRG1, ZNF354C, JAG1, GNPAT, TRIM2, CD200, REG1B, NIPA2,
CIART, TRPC1, KDM7A-DT, SH3BP5, IMPA1, RHEB, RIT2, TSPYL6, GSPT1, SYDE2, PAX9, CAPRIN1, FLJ38576, PNMA6A, TMEM126B, DAAM1, PPIAP31, MTFR1L, ZNF669, MIF4GD, BMPER, CTPS2, MMAB, AIDA, AMFR,
AMH, TNR, GNAI2, TM9SF3, GLOD4, ADCK2, NMS, ECHDC1, ABHD16B, TPT1, TFG, SRSF1, MAGI1, CBLN2, CHMP2B, SLC9B2, HEATR3, SLC27A6, CUL2, SREK1IP1, IDH1, ITFG1, TSSK2, RAB6A, CCPG1,
RIC8B, SENP7, EEF1A2, OR6C74, CCDC82, LOC729317, ARMC1, LRRC40, DYRK1A, CDC16, GNAT2, PTPN3, SOD2, DCUN1D1, CTNNBIP1, NAA20, OAT, DCAF10, PIPOX, DISC1, DNAAF10, ANKIB1, TMEM126A, INTS13, AP2M1,
SYNE3, DNAJC6, FZD3, NLGN4Y, POU5F1, CLLU1-AS1, PDE6D, OTOP2, LOC728175, LOC387820, PRXL2A, SLC18B1, LBX2-AS1, CHAC2, TNNC1, RTL1, DIS3L, SHROOM2, DNAJC3-DT, GSDME, COMMD7, APOLD1, TUBAL3, UGP2, HELZ,
ATP6V1C1, MIB1, CCZ1, ELFN1, PAQR3, PCDHA8, MPPE1, SON, FBXO22, SULT2B1, SLBP, FBXO45, ATP5PDP3, PPP2CA, BTBD10, LMBRD1, RAB21, TMEM82, TSHZ2, MAP3K21, SERINC1, SLC25A20, DR1, EPHX1, HCP5B,
UBE2L3, BRMS1L, PABPC3, CSGALNACT2, SLITRK6, DDX21, CEPT1, ATP6V1B2, PSME3IP1, SNX30, STX7, GUCY1B1, CPNE9, POLR3G, CPEB3, GON7, CA2, LOC440084, GGCT, PCDH15, GNL1, GLS2, GORASP1, AUH, TOM1L1,
DOCK3, VPS29, OR1A2, UBE2D2, POU2F1, CLK2P1, TAF2, C6orf62, AK3, PRICKLE1, MLXIPL, FRY, DPY30, FAM241B, ERP44, KRTDAP, IRF5, CEP72, AP4S1, PPP3CB, TTC1, SETD9, PNMA1, FLJ21408, KLHL2,
OPN1SW, SNRPA1, MAGEA1, HRAS, GALNT18, PPP1R7, SBDS, PCGF6, MYOT, RAP2C, MDS2, ENO2, FAABTP, HOXC4, DENND5A, NEK1, TOP6BL, DENND2D, ERGIC2, OR4D6, NGF, SMYD3, CHSY1, CSPG5, DLG5,
TSPAN17, DMKN, NAP1L3, FAM53A, LILRB1, OCLN, PCDHB6, SNX25, ADARB2-AS1, ATP6V1D, ERI1, FZD10, NUCB2, LINC00957, LOC220077, SLC35B4, QARS, WSB2, STX4, RPS6KC1, LOC646050, SERPINA1, ZFHX2, KSR1, NQO2,
EIF2S1, SAA1, NIPA1, SYCE1, HMGN3, UNC50, EID2, TUBA4B, CHRNA7, TMEM9, ATP6AP2, WDR26, CYP2C18, DYNC1LI1, UBE3C, FAM185A, PPP1R2B, TTTY7, PSMD14, LETMD1, SYPL2, BHLHE23, RAB4A, CHRM3, ARFGAP3,
MYRF-AS1, PSMA4, NUDT9, SSBP1, NOMO2, STAU1, MYEF2, SEMA5A, SLFNL1, POLE4, CASP3, FHAD1, CLTA, UNC13A, DNAJC21, COL25A1, SDHAP1, CHMP7, COX18, SETSIP, IFT140, CHRD, MSH4, IFFO2, NCOA4,
SLTM, PGBD1, LOC100128288, NKPD1, CREG1, KLHL6, UBLCP1, PSD2, ME1, ARHGEF10, ZHX1, HAUS2, SNX24, EEF1AKMT2, PELP1, CT47A11, FATE1, SEPTIN4, NXNL1, COX7B2, ACTL8, POLN, BTBD3, OXA1L, RIOK1,
TASP1, AMZ2P1, LOC100128979, DYM, RABEP2, TNKS, PACC1, MFN1, ATXN7L3B, SNRNP70, FSD1, DNAJC11, UPP1, B4GALT4, FLOT1, MAP3K2, FYRD1, PTPN14, PABPC1P2, SORCS2, EIF1AY, PIGY, KIAA0930, CPSF6, LOC148709,
MISP, MTHFS, TMEM144, DORIP1, DYNC1I2P1, DKFZp434L192, MARCHF1, ATP6AP1L, CFAP92, GAL3ST3, DCTN6, TXNDC9, NPS, ENPP5, DLD, KDM2A, DMRTB1, PATJ, SWI5, PRSS56, MTUS1, CLTC, FBXO21, PTPA, PRDM11,
CLDN6, PPP3CA, TARS3, CRYZ, DCTD, SYT1, PCBP1, FABP7, ATG3, CEP19, SIAE, PTPRG, C17orf75, ERCC6L2, MSL3B, OR4F3, CTSA, RGS19, NCCRP1, CCDC92, SLX4IP, RFX4, WNT2, CSHL1, SCN4A,
PTPRO, REEP1, MTUS2, PIAS1, STRN, DARS1, SEC23IP, TBC1D5, KLK13, PPP4R2, LSM11, PRTG, ETNK2, ACAT2, TUBAP2, L2HGDH, GGTA1P, INPP5E, FBXO15, POTEKP, ARF4, RGPD4-DT, DIPK1A, TCEA2, PMS1,
AHSA1, FKBP1B, FKBP4, FYN, GTPBP4, PHAX, DCTN2, ZRANB3, THOC3, CD99P1, HES7, SH2B3, NR2F6, HMX1, ZFAND2A, RIMOC1, MFSD2B, SERAC1, ATG16L2, POTEM, ACTR1B, RNF216, CNOT11, SH3BGRL2, GJC3,
SLF1, EXOG, AGTPBP1, TCOF1, ESYT1, SLC35A5, SSX2B, FJX1, RBFOX2, STRAP, NDEL1, LOC400756, MX2, NLN, FOXD1, PJA2, MAPK10, PA2G4, LOC100288560, CISD2, FRS3, LOC440180, TUBA8, PPIAP26, NECTIN3,
TXNRD3, HABP2, LYRM1, RFTN1, FBXW4P1, FAM171B, TAF9, RAB11FIP4, LOC100130987, CCDC15, DHX36, ABCB10, CDC123, LOC729722, MMUT, SMC6, ANKDD1A, LSM6, PPFIA3, OCRL, CTHRC1, LMTK2, ARIH2, ERICH4, NRSN1,
DKK3, ZNF674, ALG6, FUT1, ERMP1, SYNGR4, DENR, LOC644135, STX11, ZNF136, NUDT12, ZNF767P, C2CD2, ADAM9, RETREG1, ACTBL2, NRIP3, RSU1, LOC339059, ATL2, PITX1, LOH12CR2, TUBB8, UBA2, EGFLAM,
STAG3L4, MS4A8, WDSUB1, ADAMTS20, SCGB3A2, NEB, DNAJC5, MRAP2, MED24, ZNF773, CAPZA2, ELOC, RSBN1, NTAN1, RTP4, XKR9, ALG1L1P, RIMS1, RBM17, CCDC170, EHBP1, PCDHGB2, TIMM44, CD164L2, LOC400750,
VGF, MMADHC, MEF2A, SEPHS1P1, MRPS30, ZNF189, SLC39A6, KRTAP9-3, ACIN1, MRPL34, CLPX, CLVS1, CHST2, ANKRD30B, SS18L1, CPEB1, BARX1, MIR100HG, ASB3, CTF1, SDHA, ADAMTS7P3, PRKCI, MYO1C, MGAT4C,
SMS, LYPD2, TM2D3, SNX4, KRTAP4-5, OVOL1, SLC25A2, OVOS1P, ZSWIM7, CHM, SYT15, SLC38A4, MAGEE1, IL1RAPL1, NEFL, SNRPN, IGSF10, GLYR1, APBA2, GTF3A, PSMA5, COQ10B, PEX13, MTMR9, ASPRV1,
PDIA5, HSPD1, SHOX2, CCDC186, FAM20C, COL6A3, SGTB, LOC407835, TFB1M, DPP8, BCKDHB, TRDN, TPT1P8, TRNT1, LRRC71, DRC9, SPTSSB, ZNF202, NHLH2, ZFYVE16, ZNF18, CROCC, KRT3, RNF146, C10orf71,
INSR, FTMT, TBCD, TENM2, C14orf119, USP13, EDC4, TCF7L2, WWP1, MAP3K4, LOC728470, TSPAN3, HNRNPKP3, LOC124685, ECHS1, DRC3, SEC11C, NUDT2, KIAA0825, FN3KRP, TSPAN19, ZNF697, LRFN5, PLAC8L1, LOC554207,
ADM, MYO9A, PLEKHB1, MCCC2, CLYBL, SMIM30, ZMAT3, SCN2A, MGA, CNIH1, FAM74A4, RGS9BP, PPFIBP1, HARS2, GJA10, TARM1, ESD, SRRM1, GOLGA7, GGT5, NR2F1, ACTC1, PRELID1P1, FASTKD1, NANOS2,
METTL5, ATP11C, FLJ32154, FBLN7, SLC2A3P1, PRIMPOL, ADO, ATP5MG, HSD11B2, SLC6A19, AARS1, PSMA2, PIM3, YEATS4, CRB3, GRHPR, ATP2C1, SPATA20, FAIM, XRCC3, ST20-AS1, RNF32, FAM114A2, SDHB, IDH3A,
KRT79, ANAPC13, SMIM13, AIFM1, ZNF792, AMN1, NEFM, EREG, HOMER2, ADCY1, CTSLP6, STARD3NL, TRIM16L, PDCD5, USP8, RHOH, LMBR1, HOXC12, VDAC1, THNSL2, MME, FADS2, SPIN2B, SMARCA1, ALDH8A1,
CCDC62, AXDND1, RHO, LOC100129291, UBE2N, NDUFS2, DCAF4L2, KCTD3, ZNF106, CDH7, NTAQ1, SYT4, YIPF5, NMD3, C8orf58, APBB1, SUPT3H, SEC23B, NR1I2, HSD11B1, NABP1, RNF13, TYW2, PGAP6, ETFRF1,
SIPA1L2, IFIT3, GHRHR, SCUBE3, ZMYM4, GABRG1, BEX4, ILRUN, CNOT8, SMARCD3, WRNIP1, NLK, OR8U1, NAP1L5, MROH6, SLC18A1, ARPP19, FAM149B1, OR5B17, ZNF835, GCLC, EPHA7, BTBD2, TVP23C, WDR17,
NIM1K, CDR2, PLPP6, TINCR, TRIM23, FAM216A, AAGAB, EEF1E1, STARD7, HACD1, PPP1R21, SAV1, C11orf87, HPF1, XKR6, ZDHHC7, DDB1, TMX4, MATN3, ZDHHC14, CCDC183, ASMTL, MRGPRX1, TOX, UCN2,
CCDC40, METTL2A, PRSS27, ADAM19, IGF2-AS, CUL5, LRRC36, LOC126170, DNAH3, DCK, MEIOB, PSCA, SLC25A26, IFRD1, OLIG3, CCDC152, ZIC2, VWC2, CBLN1, RET, TSGA10IP, LOC100132005, ATP8B3, INTS4P1, NET1,
TUBGCP2, RFXAP, FAM74A1, C1orf53, PLA2G2E, RIPPLY2, HNF1A, CAPN5, ZNF786, RHOQ, ANKRD20A8P, TUBA3C, SUMO3, WDR53, RBMXL1, MAN2A1, P2RX2, REG1CP, COA8, NAMPT, TLCD1, SPINT2, GPR153, ZNF672, SPCS1,
ODAD3, NKIRAS1, GLIDR, SPDYE2B, IPO5, STAG3, GAP43, GBX2, FBXL9P, PPP1R3B, MLKL, GRID2IP, UBE2W, ASPHD2, FCMR, PINK1, ARHGEF16, FLJ44635, ICMT, TAFA2, ECPAS, TXN, TDP2, ACOT7, NPBWR1,
CIBAR1, PEPD, FUT2, TMCC2, LOC154761, MFRP, MPP3, FMR1, MRPL39, SPTY2D1, TRIM7, KLRF1, ATP5MC3, MALSU1, AZI2, FECH, GSX1, CTAG1B, SPINT3, FAM174B, RHEX, COX11, OPTN, SOS2, ITGBL1,
GOPC, OR11A1, CEP57L1, MINDY2, TUBA3D, ACBD6, RD3, TRIM52, PCDHA3, CALML3, SEZ6L2, ZNF230, ZRANB1, FGF20, CLCNKB, TMIE, UFD1, GNL2, ENTPD6, DCX, OR8D2, RPS4Y1, MRPL44, BMI1, IRAK1BP1,
PERM1, NAALADL1, RNF157, FNTA, GOLM2, PIAS4, RAD17, COG6, AKAP11, ANKRD20A11P, ZNF420, BFSP1, GPA33

Set: magnocellular division of VA
